Organism: Mus musculus
Source: miEAA, miRTarBase mature

microRNAs (8):
- mmu-miR-362-3p
- mmu-miR-465c-5p
- mmu-miR-466i-3p
- mmu-miR-5135
- mmu-miR-329-3p
- mmu-miR-1199-5p
- mmu-miR-465b-5p
- mmu-miR-465a-5p

microRNA set: Cdc37
